Organism: Candida parapsilosis CDC317
Source: Gene Ontology annotations
Aspect: biological process
Evidence codes: IEA electronic annotation

Genes annotated directly: acts upstream of or within, IEA (9):
- CDC48 (AAA family ATPase)
- CPAR2_204480 (uncharacterized protein)
- CPAR2_206470 (uncharacterized protein)
- CPAR2_212280 (polyubiquitin-binding protein)
- CPAR2_301850 (uncharacterized protein)
- CPAR2_405340 (uncharacterized protein)
- CPAR2_603430 (ubiquitin-protein ligase)
- SNF1 (AMP-activated serine/threonine-protein kinase catalytic subunit)
- UBC4 (E2 ubiquitin-conjugating protein)

GO term: SREBP signaling pathway
The series of molecular signals from the endoplasmic reticulum to the nucleus generated as a consequence of decreased levels of one or more sterols (and in some yeast, changes in oxygen levels) and which proceeds through activation of a sterol response element binding transcription factor (SREBP) to result in up-regulation of target gene transcription.
Identifier: GO:0032933
Synonyms: endoplasmic reticulum to nucleus sterol response pathway; endoplasmic reticulum-nuclear sterol response pathway; ER to nucleus sterol response pathway; ER-nuclear sterol response pathway; positive regulation of sterol regulatory element binding protein target gene transcription; positive regulation of sterol regulatory element binding protein target gene transcription involved in sterol depletion response
Parent terms: is a ER-nucleus signaling pathway; is a cellular response to sterol depletion
